GO term: regulation of fatty acid biosynthetic process
Species: Saccharomyces cerevisiae S288C
Database: Gene Ontology annotations
Description: Any process that modulates the frequency, rate or extent of the chemical reactions and pathways resulting in the formation of fatty acids, any of the aliphatic monocarboxylic acids that can be liberated by hydrolysis from naturally occurring fats and oils.
Identifier: GO:0042304
Synonyms: regulation of fatty acid anabolism; regulation of fatty acid biosynthesis; regulation of fatty acid formation; regulation of fatty acid synthesis
Parent terms: is a regulation of fatty acid metabolic process; is a regulation of lipid biosynthetic process
Regulates: regulates fatty acid biosynthetic process
Child terms with annotated genes: negative regulation of fatty acid biosynthetic process (1); positive regulation of fatty acid biosynthetic process (3); regulation of unsaturated fatty acid biosynthetic process (2)
Aspect: biological process
Evidence codes: IMP mutant phenotype

Genes annotated directly (2):
- CYC8 (transcription regulator CYC8): involved in, IMP PMID:9280286
- TUP1 (chromatin-silencing transcriptional regulator TUP1): involved in, IMP PMID:9280286

Further genes annotated to more specific terms (4):
- CSR1 (Csr1p)
- MGA2 (Mga2p)
- RSP5 (NEDD4 family E3 ubiquitin-protein ligase)
- SPT23 (Spt23p)
